positive regulation of lymphocyte activation (GO:0051251)
Mus musculus, miEAA, GO Annotations indirect mature

microRNAs (16):
- mmu-miR-329-3p
- mmu-miR-466j
- mmu-miR-323-5p
- mmu-miR-362-3p
- mmu-miR-669m-5p
- mmu-miR-1188-5p
- mmu-miR-466i-3p
- mmu-miR-466l-5p
- mmu-miR-466k
- mmu-miR-466m-5p
- mmu-miR-466h-5p
- mmu-miR-342-3p
- mmu-miR-698-3p
- mmu-miR-466d-5p
- mmu-miR-466i-5p
- mmu-miR-466n-5p
